# folic acid transport

Organism: Mus musculus
Source: Gene Ontology annotations
Aspect: biological process
Evidence codes: IBA biological aspect of ancestor; IDA direct assay; IEA electronic annotation; ISO sequence orthology; ISS sequence or structural similarity

The directed movement of folic acid (pteroylglutamic acid) into, out of or within a cell, or between cells, by means of some agent such as a transporter or pore. Folic acid is widely distributed as a member of the vitamin B complex and is essential for the synthesis of purine and pyrimidines.

Genes annotated directly (4):
- Folr1 (folate receptor alpha): involved in, ISS; IBA; IEA; ISO
- Folr2 (folate receptor beta): involved in, ISS; IBA; IEA
- Slc19a1 (solute carrier family 19 (folate transporter), member 1): involved in, IEA; ISO
- Slc46a1 (solute carrier family 46, member 1): involved in, ISS; IEA; ISO

Shown not to apply (2):
- Pdpn (podoplanin): involved in, IDA PMID:12032185
- Slc19a3 (solute carrier family 19, member 3): acts upstream of or within, ISO PMID:11731220

Further genes annotated to more specific terms (3):
- Abcc5 (ATP-binding cassette, sub-family C member 5)
- Lrp2 (low density lipoprotein receptor-related protein 2)
- Slc25a32 (solute carrier family 25, member 32)

Identifier: GO:0015884
Synonyms: folate transport; vitamin B9 transport; vitamin M transport
Parent terms: is a dicarboxylic acid transport; is a vitamin transport; is a modified amino acid transport
Child terms with annotated genes: folate transmembrane transport (5)
